# PMC11005288__F5

Organism: Homo sapiens
Source: Harmonizome dataset PFOCR Pathway Figure Associations 2024
Set type: pathway
Association: protein-pathway associations extracted from figures in published literature
Measurement: association by literature curation

Compound Shenma Jingfu granule alleviates cerebral ischemia via HIF-1Alpha-mediated promotion of angiogenesis (Pathway Figure Optical Character Recognition, )

Genes (14):
ALDOA, CUL2, DAO, EPO, GAPDH, LDHA, MAFK, MTOR, PDK1, RPS6, TF, TFRC, TLR4, VHL

Study: PMC11005288
Link: https://pfocr.wikipathways.org/figures/PMC11005288__F5.html
